microRNA set: NONHSAG026847
Species: Homo sapiens
Database: miEAA, NPInter mature

microRNAs (7):
- hsa-miR-409-5p
- hsa-miR-328-3p
- hsa-miR-193b-3p
- hsa-miR-384
- hsa-miR-134-5p
- hsa-miR-3118
- hsa-miR-371a-3p
